# viral life cycle

Organism: Homo sapiens
Source: miEAA, miRPathDB GO Biological process mature

microRNAs (31):
- hsa-miR-181a-5p
- hsa-miR-1296-5p
- hsa-miR-22-3p
- hsa-miR-93-5p
- hsa-miR-181c-5p
- hsa-miR-26a-5p
- hsa-miR-15b-5p
- hsa-miR-107
- hsa-miR-34a-5p
- hsa-miR-181b-5p
- hsa-miR-125b-5p
- hsa-miR-125a-5p
- hsa-miR-203a-3p
- hsa-miR-324-3p
- hsa-miR-92a-3p
- hsa-miR-148a-3p
- hsa-miR-15a-5p
- hsa-miR-19a-3p
- hsa-miR-132-3p
- hsa-miR-181d-5p
- hsa-miR-130b-3p
- hsa-miR-1-3p
- hsa-miR-877-3p
- hsa-miR-152-3p
- hsa-miR-133b
- hsa-miR-146a-5p
- hsa-miR-17-3p
- hsa-miR-16-5p
- hsa-miR-3617-5p
- hsa-miR-139-5p
- hsa-miR-615-3p
